Organism: Mus musculus
Source: miEAA, miRPathDB GO Biological process mature

microRNAs (1):
mmu-miR-27a-5p

microRNA set: antimicrobial humoral immune response mediated by antimicrobial peptide
